GO term: alpha-aminoacyl-tRNA binding
Species: Mus musculus
Database: Gene Ontology annotations
Description: Binding to an alpha-aminoacyl-tRNA.
Identifier: GO:1904678
Parent terms: is a RNA binding
Aspect: molecular function
Evidence codes: IEA electronic annotation; ISO sequence orthology

Genes annotated directly (3):
- Gtpbp1 (GTP binding protein 1): enables, IEA; ISO
- Gtpbp2 (GTP binding protein 2): enables, IEA; ISO
- Nemf (nuclear export mediator factor): enables, IEA; ISO
